GO term: pheromone receptor activity
Species: Canis lupus familiaris
Database: Gene Ontology annotations
Description: Combining with a pheromone to initiate a change in cell activity. A pheromone is a substance used in olfactory communication between organisms of the same species eliciting a change in sexual or social behavior.
Identifier: GO:0016503
Parent terms: is a G protein-coupled receptor activity
Aspect: molecular function
Evidence codes: IEA electronic annotation

Genes annotated directly: enables, IEA (9):
- A0A8I3MTW4
- A0A8I3MV34
- A0A8I3MY79
- A0A8I3MYW5
- A0A8I3RS72
- CANFAMV1R558 (vomeronasal 1 receptor canFamV1R558)
- LOC106558245 (putative vomeronasal receptor-like protein 4)
- LOC106560070 (vomeronasal type-1 receptor 90)
- LOC119877769 (vomeronasal type-1 receptor 1-like)
